Organism: Homo sapiens
Source: miEAA, KEGG mature (part 2 of 2)

microRNAs, continued:
hsa-miR-4731-3p, hsa-miR-4731-5p, hsa-miR-4732-5p, hsa-miR-4733-3p, hsa-miR-4733-5p, hsa-miR-4735-3p, hsa-miR-4735-5p, hsa-miR-4736, hsa-miR-4738-3p, hsa-miR-4739, hsa-miR-4740-3p, hsa-miR-4741, hsa-miR-4742-3p, hsa-miR-4742-5p, hsa-miR-4743-5p, hsa-miR-4745-5p, hsa-miR-4746-3p, hsa-miR-4746-5p, hsa-miR-4747-5p, hsa-miR-4748, hsa-miR-4749-3p, hsa-miR-4751, hsa-miR-4752, hsa-miR-4753-3p, hsa-miR-4753-5p,
hsa-miR-4755-3p, hsa-miR-4755-5p, hsa-miR-4756-3p, hsa-miR-4756-5p, hsa-miR-4757-5p, hsa-miR-4758-3p, hsa-miR-4758-5p, hsa-miR-4759, hsa-miR-4760-3p, hsa-miR-4760-5p, hsa-miR-4761-3p, hsa-miR-4761-5p, hsa-miR-4762-3p, hsa-miR-4762-5p, hsa-miR-4763-3p, hsa-miR-4764-3p, hsa-miR-4764-5p, hsa-miR-4765, hsa-miR-4766-5p, hsa-miR-4767, hsa-miR-4768-3p, hsa-miR-4768-5p, hsa-miR-4769-3p, hsa-miR-4769-5p, hsa-miR-4770,
hsa-miR-4772-3p, hsa-miR-4772-5p, hsa-miR-4773, hsa-miR-4774-3p, hsa-miR-4774-5p, hsa-miR-4775, hsa-miR-4776-3p, hsa-miR-4776-5p, hsa-miR-4777-3p, hsa-miR-4777-5p, hsa-miR-4778-3p, hsa-miR-4778-5p, hsa-miR-4779, hsa-miR-4780, hsa-miR-4781-3p, hsa-miR-4781-5p, hsa-miR-4782-3p, hsa-miR-4783-3p, hsa-miR-4783-5p, hsa-miR-4784, hsa-miR-4786-3p, hsa-miR-4786-5p, hsa-miR-4789-3p, hsa-miR-4789-5p, hsa-miR-4790-3p,
hsa-miR-4793-3p, hsa-miR-4793-5p, hsa-miR-4795-3p, hsa-miR-4795-5p, hsa-miR-4796-3p, hsa-miR-4797-5p, hsa-miR-4798-3p, hsa-miR-4799-5p, hsa-miR-4800-5p, hsa-miR-4801, hsa-miR-4802-3p, hsa-miR-4802-5p, hsa-miR-4803, hsa-miR-4804-3p, hsa-miR-4804-5p, hsa-miR-483-3p, hsa-miR-483-5p, hsa-miR-484, hsa-miR-485-3p, hsa-miR-485-5p, hsa-miR-486-3p, hsa-miR-486-5p, hsa-miR-487a-3p, hsa-miR-487a-5p, hsa-miR-487b-3p,
hsa-miR-487b-5p, hsa-miR-488-3p, hsa-miR-488-5p, hsa-miR-490-3p, hsa-miR-490-5p, hsa-miR-491-3p, hsa-miR-491-5p, hsa-miR-492, hsa-miR-493-3p, hsa-miR-493-5p, hsa-miR-494-3p, hsa-miR-495-3p, hsa-miR-495-5p, hsa-miR-496, hsa-miR-497-3p, hsa-miR-497-5p, hsa-miR-498-5p, hsa-miR-4999-3p, hsa-miR-4999-5p, hsa-miR-499a-3p, hsa-miR-499a-5p, hsa-miR-499b-3p, hsa-miR-5000-3p, hsa-miR-5000-5p, hsa-miR-5001-3p,
hsa-miR-5001-5p, hsa-miR-5002-3p, hsa-miR-5002-5p, hsa-miR-5003-3p, hsa-miR-5003-5p, hsa-miR-5004-3p, hsa-miR-5004-5p, hsa-miR-5006-3p, hsa-miR-5007-3p, hsa-miR-5007-5p, hsa-miR-5008-3p, hsa-miR-5008-5p, hsa-miR-5009-3p, hsa-miR-500a-3p, hsa-miR-500a-5p, hsa-miR-500b-3p, hsa-miR-500b-5p, hsa-miR-501-3p, hsa-miR-501-5p, hsa-miR-5010-3p, hsa-miR-5010-5p, hsa-miR-5011-3p, hsa-miR-5011-5p, hsa-miR-502-3p, hsa-miR-502-5p,
hsa-miR-503-3p, hsa-miR-503-5p, hsa-miR-504-3p, hsa-miR-504-5p, hsa-miR-505-3p, hsa-miR-505-5p, hsa-miR-506-3p, hsa-miR-506-5p, hsa-miR-507, hsa-miR-508-3p, hsa-miR-508-5p, hsa-miR-5087, hsa-miR-5088-3p, hsa-miR-5088-5p, hsa-miR-5089-5p, hsa-miR-509-3-5p, hsa-miR-509-5p, hsa-miR-5091, hsa-miR-5092, hsa-miR-5093, hsa-miR-5094, hsa-miR-510-3p, hsa-miR-510-5p, hsa-miR-511-3p, hsa-miR-512-3p,
hsa-miR-512-5p, hsa-miR-513a-3p, hsa-miR-513a-5p, hsa-miR-513b-5p, hsa-miR-513c-3p, hsa-miR-513c-5p, hsa-miR-514a-3p, hsa-miR-514a-5p, hsa-miR-514b-3p, hsa-miR-514b-5p, hsa-miR-515-5p, hsa-miR-516a-3p, hsa-miR-516b-3p, hsa-miR-516b-5p, hsa-miR-5186, hsa-miR-5187-3p, hsa-miR-5187-5p, hsa-miR-5189-3p, hsa-miR-5189-5p, hsa-miR-518a-5p, hsa-miR-518d-5p, hsa-miR-518e-3p, hsa-miR-518e-5p, hsa-miR-518f-3p, hsa-miR-518f-5p,
hsa-miR-5190, hsa-miR-5191, hsa-miR-5192, hsa-miR-5193, hsa-miR-5194, hsa-miR-5195-3p, hsa-miR-5195-5p, hsa-miR-5196-3p, hsa-miR-5196-5p, hsa-miR-5197-3p, hsa-miR-5197-5p, hsa-miR-519a-3p, hsa-miR-519a-5p, hsa-miR-519b-3p, hsa-miR-519b-5p, hsa-miR-519c-3p, hsa-miR-519c-5p, hsa-miR-519d-3p, hsa-miR-519d-5p, hsa-miR-519e-5p, hsa-miR-520a-3p, hsa-miR-520a-5p, hsa-miR-520b-3p, hsa-miR-520c-3p, hsa-miR-520c-5p,
hsa-miR-520d-3p, hsa-miR-520d-5p, hsa-miR-520e-3p, hsa-miR-520f-3p, hsa-miR-520f-5p, hsa-miR-520g-3p, hsa-miR-520g-5p, hsa-miR-520h, hsa-miR-521, hsa-miR-522-3p, hsa-miR-522-5p, hsa-miR-523-5p, hsa-miR-524-5p, hsa-miR-525-5p, hsa-miR-526a-5p, hsa-miR-526b-3p, hsa-miR-526b-5p, hsa-miR-527, hsa-miR-532-3p, hsa-miR-539-3p, hsa-miR-539-5p, hsa-miR-541-3p, hsa-miR-541-5p, hsa-miR-542-3p, hsa-miR-543,
hsa-miR-544a, hsa-miR-544b, hsa-miR-545-3p, hsa-miR-545-5p, hsa-miR-548a-3p, hsa-miR-548a-5p, hsa-miR-548aa, hsa-miR-548ab, hsa-miR-548ac, hsa-miR-548ad-3p, hsa-miR-548ad-5p, hsa-miR-548ae-3p, hsa-miR-548ae-5p, hsa-miR-548ag, hsa-miR-548ah-3p, hsa-miR-548ah-5p, hsa-miR-548ai, hsa-miR-548aj-3p, hsa-miR-548aj-5p, hsa-miR-548ak, hsa-miR-548al, hsa-miR-548am-3p, hsa-miR-548am-5p, hsa-miR-548an, hsa-miR-548ao-3p,
hsa-miR-548ao-5p, hsa-miR-548ap-3p, hsa-miR-548ap-5p, hsa-miR-548aq-3p, hsa-miR-548aq-5p, hsa-miR-548ar-3p, hsa-miR-548ar-5p, hsa-miR-548as-3p, hsa-miR-548as-5p, hsa-miR-548at-3p, hsa-miR-548at-5p, hsa-miR-548au-3p, hsa-miR-548au-5p, hsa-miR-548av-3p, hsa-miR-548av-5p, hsa-miR-548aw, hsa-miR-548ax, hsa-miR-548ay-3p, hsa-miR-548ay-5p, hsa-miR-548az-3p, hsa-miR-548az-5p, hsa-miR-548b-3p, hsa-miR-548b-5p, hsa-miR-548ba, hsa-miR-548bb-3p,
hsa-miR-548bb-5p, hsa-miR-548c-3p, hsa-miR-548c-5p, hsa-miR-548d-3p, hsa-miR-548d-5p, hsa-miR-548e-3p, hsa-miR-548e-5p, hsa-miR-548f-3p, hsa-miR-548f-5p, hsa-miR-548g-3p, hsa-miR-548g-5p, hsa-miR-548h-3p, hsa-miR-548h-5p, hsa-miR-548i, hsa-miR-548j-3p, hsa-miR-548j-5p, hsa-miR-548k, hsa-miR-548l, hsa-miR-548m, hsa-miR-548n, hsa-miR-548o-3p, hsa-miR-548o-5p, hsa-miR-548p, hsa-miR-548q, hsa-miR-548s,
hsa-miR-548t-3p, hsa-miR-548t-5p, hsa-miR-548u, hsa-miR-548v, hsa-miR-548w, hsa-miR-548x-3p, hsa-miR-548x-5p, hsa-miR-548y, hsa-miR-548z, hsa-miR-549a-3p, hsa-miR-550a-3-5p, hsa-miR-550a-3p, hsa-miR-550a-5p, hsa-miR-550b-2-5p, hsa-miR-550b-3p, hsa-miR-551b-5p, hsa-miR-552-3p, hsa-miR-552-5p, hsa-miR-555, hsa-miR-556-5p, hsa-miR-557, hsa-miR-5571-3p, hsa-miR-5571-5p, hsa-miR-5572, hsa-miR-5579-3p,
hsa-miR-5579-5p, hsa-miR-558, hsa-miR-5580-3p, hsa-miR-5580-5p, hsa-miR-5581-3p, hsa-miR-5581-5p, hsa-miR-5582-3p, hsa-miR-5582-5p, hsa-miR-5583-3p, hsa-miR-5583-5p, hsa-miR-5584-3p, hsa-miR-5584-5p, hsa-miR-5585-3p, hsa-miR-5586-3p, hsa-miR-5586-5p, hsa-miR-5587-3p, hsa-miR-5587-5p, hsa-miR-5588-3p, hsa-miR-5589-3p, hsa-miR-5589-5p, hsa-miR-559, hsa-miR-5590-3p, hsa-miR-5590-5p, hsa-miR-5591-5p, hsa-miR-562,
hsa-miR-564, hsa-miR-567, hsa-miR-568, hsa-miR-5680, hsa-miR-5681a, hsa-miR-5681b, hsa-miR-5682, hsa-miR-5683, hsa-miR-5684, hsa-miR-5685, hsa-miR-5687, hsa-miR-5688, hsa-miR-569, hsa-miR-5690, hsa-miR-5691, hsa-miR-5692a, hsa-miR-5692b, hsa-miR-5692c, hsa-miR-5693, hsa-miR-5694, hsa-miR-5695, hsa-miR-5696, hsa-miR-5697, hsa-miR-5698, hsa-miR-5699-5p,
hsa-miR-570-3p, hsa-miR-570-5p, hsa-miR-5700, hsa-miR-5701, hsa-miR-5702, hsa-miR-5703, hsa-miR-5704, hsa-miR-571, hsa-miR-572, hsa-miR-573, hsa-miR-5739, hsa-miR-574-3p, hsa-miR-574-5p, hsa-miR-575, hsa-miR-576-3p, hsa-miR-576-5p, hsa-miR-577, hsa-miR-578, hsa-miR-5787, hsa-miR-579-3p, hsa-miR-580-3p, hsa-miR-580-5p, hsa-miR-582-3p, hsa-miR-582-5p, hsa-miR-583,
hsa-miR-584-3p, hsa-miR-584-5p, hsa-miR-585-3p, hsa-miR-585-5p, hsa-miR-586, hsa-miR-587, hsa-miR-588, hsa-miR-589-3p, hsa-miR-589-5p, hsa-miR-590-3p, hsa-miR-590-5p, hsa-miR-591, hsa-miR-593-3p, hsa-miR-593-5p, hsa-miR-595, hsa-miR-597-5p, hsa-miR-598-3p, hsa-miR-599, hsa-miR-600, hsa-miR-602, hsa-miR-603, hsa-miR-605-3p, hsa-miR-607, hsa-miR-6072, hsa-miR-6073,
hsa-miR-6074, hsa-miR-6076, hsa-miR-6077, hsa-miR-6078, hsa-miR-6079, hsa-miR-608, hsa-miR-6080, hsa-miR-6081, hsa-miR-6082, hsa-miR-6083, hsa-miR-6085, hsa-miR-6086, hsa-miR-6088, hsa-miR-6089, hsa-miR-609, hsa-miR-6090, hsa-miR-610, hsa-miR-612, hsa-miR-6124, hsa-miR-6125, hsa-miR-6126, hsa-miR-6127, hsa-miR-6128, hsa-miR-6129, hsa-miR-613,
hsa-miR-6130, hsa-miR-6131, hsa-miR-6132, hsa-miR-6133, hsa-miR-6134, hsa-miR-615-3p, hsa-miR-616-3p, hsa-miR-616-5p, hsa-miR-6165, hsa-miR-618, hsa-miR-619-3p, hsa-miR-619-5p, hsa-miR-620, hsa-miR-621, hsa-miR-622, hsa-miR-623, hsa-miR-624-3p, hsa-miR-624-5p, hsa-miR-625-3p, hsa-miR-625-5p, hsa-miR-626, hsa-miR-627-3p, hsa-miR-627-5p, hsa-miR-628-3p, hsa-miR-629-3p,
hsa-miR-629-5p, hsa-miR-630, hsa-miR-632, hsa-miR-633, hsa-miR-634, hsa-miR-635, hsa-miR-636, hsa-miR-637, hsa-miR-638, hsa-miR-640, hsa-miR-641, hsa-miR-642a-3p, hsa-miR-642a-5p, hsa-miR-642b-3p, hsa-miR-642b-5p, hsa-miR-643, hsa-miR-644a, hsa-miR-645, hsa-miR-646, hsa-miR-647, hsa-miR-648, hsa-miR-649, hsa-miR-6499-3p, hsa-miR-6499-5p, hsa-miR-650,
hsa-miR-6500-3p, hsa-miR-6500-5p, hsa-miR-6501-3p, hsa-miR-6501-5p, hsa-miR-6502-3p, hsa-miR-6502-5p, hsa-miR-6503-5p, hsa-miR-6504-3p, hsa-miR-6504-5p, hsa-miR-6505-3p, hsa-miR-6505-5p, hsa-miR-6506-5p, hsa-miR-6507-3p, hsa-miR-6507-5p, hsa-miR-6508-3p, hsa-miR-6508-5p, hsa-miR-6509-3p, hsa-miR-651-3p, hsa-miR-651-5p, hsa-miR-6510-3p, hsa-miR-6510-5p, hsa-miR-6511a-5p, hsa-miR-6511b-5p, hsa-miR-6512-3p, hsa-miR-6512-5p,
hsa-miR-6513-3p, hsa-miR-6513-5p, hsa-miR-6514-3p, hsa-miR-6514-5p, hsa-miR-6515-3p, hsa-miR-6515-5p, hsa-miR-6516-3p, hsa-miR-6516-5p, hsa-miR-652-3p, hsa-miR-652-5p, hsa-miR-653-3p, hsa-miR-653-5p, hsa-miR-654-5p, hsa-miR-655-3p, hsa-miR-655-5p, hsa-miR-656-3p, hsa-miR-656-5p, hsa-miR-657, hsa-miR-658, hsa-miR-659-3p, hsa-miR-659-5p, hsa-miR-660-3p, hsa-miR-661, hsa-miR-662, hsa-miR-663a,
hsa-miR-663b, hsa-miR-664a-3p, hsa-miR-664b-3p, hsa-miR-665, hsa-miR-668-3p, hsa-miR-668-5p, hsa-miR-670-3p, hsa-miR-670-5p, hsa-miR-671-3p, hsa-miR-671-5p, hsa-miR-6715a-3p, hsa-miR-6715b-3p, hsa-miR-6715b-5p, hsa-miR-6716-5p, hsa-miR-6718-5p, hsa-miR-6719-3p, hsa-miR-6720-3p, hsa-miR-6720-5p, hsa-miR-6721-5p, hsa-miR-6722-3p, hsa-miR-6722-5p, hsa-miR-6726-5p, hsa-miR-6727-3p, hsa-miR-6728-3p, hsa-miR-6728-5p,
hsa-miR-6729-3p, hsa-miR-6729-5p, hsa-miR-6730-3p, hsa-miR-6730-5p, hsa-miR-6731-5p, hsa-miR-6732-3p, hsa-miR-6732-5p, hsa-miR-6733-3p, hsa-miR-6733-5p, hsa-miR-6734-3p, hsa-miR-6734-5p, hsa-miR-6735-3p, hsa-miR-6735-5p, hsa-miR-6736-3p, hsa-miR-6736-5p, hsa-miR-6737-3p, hsa-miR-6737-5p, hsa-miR-6738-3p, hsa-miR-6738-5p, hsa-miR-6739-3p, hsa-miR-6739-5p, hsa-miR-6740-5p, hsa-miR-6741-3p, hsa-miR-6741-5p, hsa-miR-6742-3p,
hsa-miR-6742-5p, hsa-miR-6743-3p, hsa-miR-6743-5p, hsa-miR-6744-3p, hsa-miR-6744-5p, hsa-miR-6745, hsa-miR-6746-5p, hsa-miR-6747-3p, hsa-miR-6747-5p, hsa-miR-6748-5p, hsa-miR-6749-3p, hsa-miR-675-3p, hsa-miR-6750-5p, hsa-miR-6751-3p, hsa-miR-6751-5p, hsa-miR-6752-3p, hsa-miR-6752-5p, hsa-miR-6753-3p, hsa-miR-6753-5p, hsa-miR-6754-3p, hsa-miR-6754-5p, hsa-miR-6755-3p, hsa-miR-6755-5p, hsa-miR-6756-3p, hsa-miR-6756-5p,
hsa-miR-6757-3p, hsa-miR-6757-5p, hsa-miR-6758-3p, hsa-miR-6758-5p, hsa-miR-6759-3p, hsa-miR-6759-5p, hsa-miR-676-3p, hsa-miR-676-5p, hsa-miR-6760-3p, hsa-miR-6760-5p, hsa-miR-6761-5p, hsa-miR-6762-5p, hsa-miR-6763-3p, hsa-miR-6763-5p, hsa-miR-6764-5p, hsa-miR-6765-3p, hsa-miR-6765-5p, hsa-miR-6766-3p, hsa-miR-6766-5p, hsa-miR-6767-3p, hsa-miR-6768-3p, hsa-miR-6768-5p, hsa-miR-6769a-3p, hsa-miR-6769a-5p, hsa-miR-6769b-3p,
hsa-miR-6769b-5p, hsa-miR-6770-3p, hsa-miR-6770-5p, hsa-miR-6771-3p, hsa-miR-6771-5p, hsa-miR-6772-3p, hsa-miR-6772-5p, hsa-miR-6773-3p, hsa-miR-6774-3p, hsa-miR-6774-5p, hsa-miR-6775-3p, hsa-miR-6776-5p, hsa-miR-6777-3p, hsa-miR-6777-5p, hsa-miR-6778-3p, hsa-miR-6778-5p, hsa-miR-6779-3p, hsa-miR-6779-5p, hsa-miR-6780a-3p, hsa-miR-6780a-5p, hsa-miR-6780b-3p, hsa-miR-6780b-5p, hsa-miR-6781-3p, hsa-miR-6781-5p, hsa-miR-6783-3p,
hsa-miR-6783-5p, hsa-miR-6785-3p, hsa-miR-6785-5p, hsa-miR-6786-3p, hsa-miR-6786-5p, hsa-miR-6787-3p, hsa-miR-6787-5p, hsa-miR-6788-5p, hsa-miR-6789-3p, hsa-miR-6789-5p, hsa-miR-6790-3p, hsa-miR-6790-5p, hsa-miR-6791-3p, hsa-miR-6791-5p, hsa-miR-6792-3p, hsa-miR-6792-5p, hsa-miR-6793-3p, hsa-miR-6793-5p, hsa-miR-6794-3p, hsa-miR-6794-5p, hsa-miR-6795-3p, hsa-miR-6795-5p, hsa-miR-6796-3p, hsa-miR-6796-5p, hsa-miR-6797-3p,
hsa-miR-6797-5p, hsa-miR-6798-5p, hsa-miR-6799-3p, hsa-miR-6799-5p, hsa-miR-6800-3p, hsa-miR-6800-5p, hsa-miR-6801-3p, hsa-miR-6801-5p, hsa-miR-6802-3p, hsa-miR-6803-5p, hsa-miR-6804-3p, hsa-miR-6804-5p, hsa-miR-6805-3p, hsa-miR-6805-5p, hsa-miR-6806-3p, hsa-miR-6806-5p, hsa-miR-6807-3p, hsa-miR-6807-5p, hsa-miR-6808-3p, hsa-miR-6808-5p, hsa-miR-6809-3p, hsa-miR-6809-5p, hsa-miR-6810-3p, hsa-miR-6810-5p, hsa-miR-6811-3p,
hsa-miR-6811-5p, hsa-miR-6812-3p, hsa-miR-6812-5p, hsa-miR-6813-5p, hsa-miR-6814-3p, hsa-miR-6814-5p, hsa-miR-6815-3p, hsa-miR-6815-5p, hsa-miR-6816-5p, hsa-miR-6817-3p, hsa-miR-6817-5p, hsa-miR-6818-3p, hsa-miR-6818-5p, hsa-miR-6819-3p, hsa-miR-6819-5p, hsa-miR-6820-3p, hsa-miR-6821-3p, hsa-miR-6821-5p, hsa-miR-6822-5p, hsa-miR-6823-3p, hsa-miR-6823-5p, hsa-miR-6825-5p, hsa-miR-6826-3p, hsa-miR-6826-5p, hsa-miR-6827-3p,
hsa-miR-6827-5p, hsa-miR-6828-5p, hsa-miR-6829-3p, hsa-miR-6829-5p, hsa-miR-6830-5p, hsa-miR-6831-3p, hsa-miR-6831-5p, hsa-miR-6832-3p, hsa-miR-6832-5p, hsa-miR-6833-3p, hsa-miR-6833-5p, hsa-miR-6834-5p, hsa-miR-6835-3p, hsa-miR-6836-3p, hsa-miR-6836-5p, hsa-miR-6837-5p, hsa-miR-6838-3p, hsa-miR-6838-5p, hsa-miR-6839-3p, hsa-miR-6839-5p, hsa-miR-6840-3p, hsa-miR-6841-3p, hsa-miR-6842-3p, hsa-miR-6842-5p, hsa-miR-6843-3p,
hsa-miR-6844, hsa-miR-6845-3p, hsa-miR-6845-5p, hsa-miR-6846-3p, hsa-miR-6846-5p, hsa-miR-6847-3p, hsa-miR-6847-5p, hsa-miR-6848-3p, hsa-miR-6848-5p, hsa-miR-6849-3p, hsa-miR-6849-5p, hsa-miR-6851-3p, hsa-miR-6851-5p, hsa-miR-6852-3p, hsa-miR-6852-5p, hsa-miR-6853-3p, hsa-miR-6853-5p, hsa-miR-6855-5p, hsa-miR-6856-5p, hsa-miR-6857-5p, hsa-miR-6858-3p, hsa-miR-6858-5p, hsa-miR-6859-3p, hsa-miR-6859-5p, hsa-miR-6860,
hsa-miR-6861-5p, hsa-miR-6862-5p, hsa-miR-6864-3p, hsa-miR-6864-5p, hsa-miR-6865-3p, hsa-miR-6865-5p, hsa-miR-6866-3p, hsa-miR-6866-5p, hsa-miR-6867-3p, hsa-miR-6867-5p, hsa-miR-6868-3p, hsa-miR-6868-5p, hsa-miR-6869-5p, hsa-miR-6870-3p, hsa-miR-6870-5p, hsa-miR-6871-3p, hsa-miR-6871-5p, hsa-miR-6872-3p, hsa-miR-6872-5p, hsa-miR-6873-3p, hsa-miR-6873-5p, hsa-miR-6874-3p, hsa-miR-6874-5p, hsa-miR-6875-3p, hsa-miR-6875-5p,
hsa-miR-6876-3p, hsa-miR-6876-5p, hsa-miR-6877-3p, hsa-miR-6877-5p, hsa-miR-6878-3p, hsa-miR-6878-5p, hsa-miR-6879-3p, hsa-miR-6879-5p, hsa-miR-6880-5p, hsa-miR-6881-3p, hsa-miR-6881-5p, hsa-miR-6882-3p, hsa-miR-6882-5p, hsa-miR-6883-3p, hsa-miR-6883-5p, hsa-miR-6884-3p, hsa-miR-6884-5p, hsa-miR-6885-3p, hsa-miR-6886-3p, hsa-miR-6886-5p, hsa-miR-6887-3p, hsa-miR-6887-5p, hsa-miR-6888-5p, hsa-miR-6889-3p, hsa-miR-6890-3p,
hsa-miR-6890-5p, hsa-miR-6891-3p, hsa-miR-6891-5p, hsa-miR-6892-3p, hsa-miR-6892-5p, hsa-miR-6893-3p, hsa-miR-6893-5p, hsa-miR-6894-5p, hsa-miR-6895-3p, hsa-miR-6895-5p, hsa-miR-7-1-3p, hsa-miR-7-2-3p, hsa-miR-7-5p, hsa-miR-708-5p, hsa-miR-7106-5p, hsa-miR-7107-3p, hsa-miR-7107-5p, hsa-miR-7108-3p, hsa-miR-7108-5p, hsa-miR-7109-3p, hsa-miR-7109-5p, hsa-miR-7110-3p, hsa-miR-7110-5p, hsa-miR-7111-3p, hsa-miR-7111-5p,
hsa-miR-7112-3p, hsa-miR-7113-3p, hsa-miR-7113-5p, hsa-miR-7114-3p, hsa-miR-7114-5p, hsa-miR-7150, hsa-miR-7151-3p, hsa-miR-7151-5p, hsa-miR-7152-3p, hsa-miR-7152-5p, hsa-miR-7153-3p, hsa-miR-7153-5p, hsa-miR-7154-3p, hsa-miR-7154-5p, hsa-miR-7155-3p, hsa-miR-7155-5p, hsa-miR-7156-3p, hsa-miR-7156-5p, hsa-miR-7157-3p, hsa-miR-7157-5p, hsa-miR-7158-3p, hsa-miR-7158-5p, hsa-miR-7159-3p, hsa-miR-7159-5p, hsa-miR-7160-3p,
hsa-miR-7160-5p, hsa-miR-7161-3p, hsa-miR-7161-5p, hsa-miR-7162-3p, hsa-miR-7162-5p, hsa-miR-744-3p, hsa-miR-744-5p, hsa-miR-7515, hsa-miR-758-3p, hsa-miR-758-5p, hsa-miR-759, hsa-miR-760, hsa-miR-761, hsa-miR-762, hsa-miR-764, hsa-miR-765, hsa-miR-766-3p, hsa-miR-766-5p, hsa-miR-767-3p, hsa-miR-767-5p, hsa-miR-769-3p, hsa-miR-769-5p, hsa-miR-770-5p, hsa-miR-7703, hsa-miR-7704,
hsa-miR-7705, hsa-miR-7706, hsa-miR-7843-3p, hsa-miR-7843-5p, hsa-miR-7845-5p, hsa-miR-7846-3p, hsa-miR-7847-3p, hsa-miR-7849-3p, hsa-miR-7850-5p, hsa-miR-7851-3p, hsa-miR-7852-3p, hsa-miR-7853-5p, hsa-miR-7854-3p, hsa-miR-7855-5p, hsa-miR-7856-5p, hsa-miR-7973, hsa-miR-7974, hsa-miR-7975, hsa-miR-7976, hsa-miR-7977, hsa-miR-802, hsa-miR-8052, hsa-miR-8054, hsa-miR-8055, hsa-miR-8056,
hsa-miR-8057, hsa-miR-8059, hsa-miR-8060, hsa-miR-8061, hsa-miR-8062, hsa-miR-8063, hsa-miR-8064, hsa-miR-8065, hsa-miR-8067, hsa-miR-8068, hsa-miR-8069, hsa-miR-8070, hsa-miR-8071, hsa-miR-8072, hsa-miR-8073, hsa-miR-8075, hsa-miR-8076, hsa-miR-8077, hsa-miR-8079, hsa-miR-8080, hsa-miR-8081, hsa-miR-8082, hsa-miR-8084, hsa-miR-8085, hsa-miR-8086,
hsa-miR-8087, hsa-miR-8089, hsa-miR-8485, hsa-miR-873-3p, hsa-miR-873-5p, hsa-miR-874-3p, hsa-miR-875-3p, hsa-miR-875-5p, hsa-miR-876-5p, hsa-miR-877-3p, hsa-miR-877-5p, hsa-miR-885-3p, hsa-miR-885-5p, hsa-miR-887-3p, hsa-miR-887-5p, hsa-miR-888-5p, hsa-miR-889-3p, hsa-miR-889-5p, hsa-miR-890, hsa-miR-891a-3p, hsa-miR-891a-5p, hsa-miR-891b, hsa-miR-892a, hsa-miR-892b, hsa-miR-892c-3p,
hsa-miR-892c-5p, hsa-miR-9-3p, hsa-miR-9-5p, hsa-miR-920, hsa-miR-921, hsa-miR-922, hsa-miR-924, hsa-miR-92a-1-5p, hsa-miR-92a-2-5p, hsa-miR-92a-3p, hsa-miR-92b-3p, hsa-miR-93-3p, hsa-miR-93-5p, hsa-miR-933, hsa-miR-934, hsa-miR-935, hsa-miR-937-5p, hsa-miR-938, hsa-miR-939-3p, hsa-miR-939-5p, hsa-miR-940, hsa-miR-942-5p, hsa-miR-943, hsa-miR-944, hsa-miR-95-5p,
hsa-miR-9500, hsa-miR-96-3p, hsa-miR-96-5p, hsa-miR-98-3p, hsa-miR-98-5p, hsa-miR-99a-5p, hsa-miR-99b-3p, hsa-miR-99b-5p

microRNA set: Pathways of neurodegeneration - multiple diseases
